# RP11-876N24.4

Organism: Homo sapiens
Source: miEAA, NPInter mature

microRNAs (2):
- hsa-miR-129-2-3p
- hsa-miR-129-5p
